Disease: macrocephaly-autism syndrome
Species: Homo sapiens
Database: GenCC gene-disease validity submissions
Identifier: MONDO:0011537

Genes (2):
- HEPACAM (hepatic and glial cell adhesion molecule): supportive (autosomal dominant, Orphanet) PMID:21419380
- PTEN (phosphatase and tensin homolog): strong (autosomal dominant, Ambry Genetics); strong (autosomal dominant, Genomics England PanelApp); supportive (autosomal dominant, Orphanet) PMID:15805158 PMID:17286265
